ZNF607 (zinc finger protein 607)
Homo sapiens, ChEA3 tissue library, brain

Content: genes co-expressed with the factor in samples of this tissue

Co-expressed genes (300):
RP11-831F12.3, RP11-241I20.1, RP11-95J11.1, VN1R42P, VN1R17P, RP11-1396O13.2, RP11-454K7.2, AC008746.9, RP11-480D4.4, RP4-814D15.1, C1GALT1P3, RP11-235P11.1, ZNF697, AL133247.3, PSMA2P2, WFDC10A, ZNF33CP, RPS3AP53, GPR171, ZFP90, RPL7L1P12, C5orf34, PLEKHH2, RP11-598O12.1, RP11-397E7.4,
CTD-2160D9.1, AC093166.4, AC007919.19, RP11-359M6.2, GOLGA8VP, RP11-447G11.1, STX19, MAP3K1, ZNF829, RPS3AP3, SLC25A5P7, ACTG1P22, CCNJP2, USP9YP13, RP11-382D8.3, AC002486.3, C9orf72, PTP4A2P1, GDI2P2, BNIP3P17, CTD-2342N23.2, ZBTB44, RP11-220I1.4, HMGB1P41, UBE2Q2P4Y,
UBE2Q2P5Y, ZNF841, RP11-707G14.8, RP1-203P18.1, RP11-491H9.3, OR14L1, FNTAP1, ZNF599, CTB-161M19.2, CTD-2528L19.4, GRIP1, AC092159.1, CDK1, CH17-13I23.1, SEC24A, RCC2P4, PTPRZ1, ASNSP6, RP11-631M6.3, RFC3P1, VIM2P, MSL3B, FBXO11, AADAT, DDIAS,
LINC00431, TOB2P1, BRCA1, RP11-54J7.2, HNRNPA1P58, RBMY1HP, RP11-60C6.3, RPS12P27, CYP4F23P, ZUP1, SF3B1, AC006355.3, PIBF1, SEMG1, RP11-20I6.1, DCHS2, DDX52, RP11-1365D11.1, CWC22, CMTM6, RP11-1070B7.3, LRRC18, TMX3, EIF1AY, ZNF623,
ROBO1, BP-2171C21.2, CSTF2T, LRRC40, CALM2P4, WNK3, LDHAP4, CILP, KLF12, RP11-548B3.3, C5orf22, SMC3, SCAF8, RP11-673D15.9, RP4-730K3.3, PAIP1, GZF1, IGHVII-23-1, NEK1, MTND5P19, RPL9P7, RPL36AP15, NUP133, ESCO2, SACK1C,
ZDHHC6, IPO8, EYA3, SNRPGP10, ZNF737, LRRIQ4, PGAP1, GNAI3, RP11-393I23.3, ZNF85, UNGP3, RPL36AP43, RBM27, CALM2P1, RNF180, RIOK2, ZNF367, DDX11L1, TPT1P10, EXOC6, MKI67, CDC7, HAT1, HBP1, QRSL1,
HNRNPMP1, ZNF141, SAAL1, P2RY14, SIRT4, FASTKD1, RP11-1167A19.6, CTC-575C13.3, EXO1, HLA-DRB6, LYSET, ZNF260, DOCK7, APPL1, ENTHD1, RAC1P9, CTB-179I1.3, SRMP2, SP8, AK4P3, ZNF280C, SUCO, HDX, ZNF700, CTC-287O8.1,
SNAP23, PNRC2, RP11-293I14.2, NOP56P2, ZNF182, MARCKS, SACS, TFRC, TBCCD1, B3GLCT, C3orf70, RP11-370B6.1, AC016894.1, SCML1, LRIG2, NDUFA3P4, TET1P1, ZBTB12BP, RP11-420B22.2, ADH5, USP34, ZNF772, MYO3A, NSUN7, FUNDC2P3,
AREL1, NCAPG2, IL33, DPH2, RBAK, ASPM, PDC, ENPP7P6, PRKDC, PTPRG, POLR1A, AL022345.10, FREM2, RPL23AP3, NSMAF, ZNF518A, ANKFY1, RHEX, TCAIM, MAGEB2, RRM1, TAS2R64P, RP11-195E2.1, RP11-1021O19.2, KLRB1,
FBXO22, CDKAL1, SMCHD1, ZNF644, FNDC3B, BTBD7, RAD21, NUP43, NDUFS2, MANBA, CENPE, RBM33, RP11-252I14.2, ZNF572, ARHGEF39, TMPO, WSCD1, SLC25A12, UBE2Q2P10, CTB-25J19.1, KYAT3, THRAP3, SESTD1, ETV5, RP11-477E3.2,
PRSS48, SLC7A6OS, BMPR1A, PSMB3P2, RP11-407P18.1, AC074338.4, TCF4, SEC23IP, HNRNPA1, ZMYM2, PABPC1L, ERV3-1, ZNF681, RP11-155G14.1, MTND1P8, CDCA7L, TEX56P, GOLGA5, METAP1, CASTOR2, MASTL, LONRF1, SUMO2P20, ELOVL2, ZKSCAN2,
BICD1, CSE1L, GOLGA6C, KIF4A, CKAP5, MAGI1, PFN2, ZNF730, SEC14L1P1, RPL7L1P8, ZNF343, AL138706.1, DCTN5, HAUS8, CTD-2313N18.7, TENT4B, GADL1, EPO, NOL10, RB1CC1, TIGAR, FZD3, KMT2C, SALL3, CTC-535M15.1
